microRNA set: TFIIF-class transcription factor complex binding (GO:0001096)
Species: Homo sapiens
Database: miEAA, GO Annotations indirect mature

microRNAs (68):
- hsa-let-7a-5p
- hsa-let-7d-5p
- hsa-miR-1178-5p
- hsa-miR-122-5p
- hsa-miR-1265
- hsa-miR-136-3p
- hsa-miR-143-5p
- hsa-miR-181b-2-3p
- hsa-miR-181b-3p
- hsa-miR-193b-3p
- hsa-miR-211-3p
- hsa-miR-219b-3p
- hsa-miR-29c-5p
- hsa-miR-302f
- hsa-miR-3135b
- hsa-miR-3160-3p
- hsa-miR-3190-5p
- hsa-miR-3191-3p
- hsa-miR-335-5p
- hsa-miR-3652
- hsa-miR-3689d
- hsa-miR-377-5p
- hsa-miR-3926
- hsa-miR-3943
- hsa-miR-423-5p
- hsa-miR-4270
- hsa-miR-4293
- hsa-miR-4324
- hsa-miR-4420
- hsa-miR-4430
- hsa-miR-4441
- hsa-miR-4487
- hsa-miR-4493
- hsa-miR-455-3p
- hsa-miR-4728-3p
- hsa-miR-4786-5p
- hsa-miR-494-3p
- hsa-miR-5004-5p
- hsa-miR-504-3p
- hsa-miR-512-3p
- hsa-miR-548s
- hsa-miR-558
- hsa-miR-5693
- hsa-miR-5698
- hsa-miR-5702
- hsa-miR-586
- hsa-miR-6076
- hsa-miR-6086
- hsa-miR-6131
- hsa-miR-6134
- hsa-miR-615-3p
- hsa-miR-6165
- hsa-miR-6499-3p
- hsa-miR-6516-5p
- hsa-miR-665
- hsa-miR-6754-5p
- hsa-miR-6760-5p
- hsa-miR-6761-5p
- hsa-miR-6784-5p
- hsa-miR-6797-3p
- hsa-miR-6851-5p
- hsa-miR-6878-5p
- hsa-miR-6880-5p
- hsa-miR-7152-3p
- hsa-miR-7154-3p
- hsa-miR-7515
- hsa-miR-765
- hsa-miR-7847-3p
